# skeletal muscle satellite cell maintenance involved in skeletal muscle regeneration (GO:0014834)

Organism: Rattus norvegicus
Source: miEAA, GO Annotations indirect mature

microRNAs (3):
rno-miR-1-3p, rno-miR-206-3p, rno-miR-320-3p
